Lutein
Homo sapiens, Enrichr library PhenGenI Association 2021

Set type: genes mapped to variants associated with a trait
Resource: https://www.ncbi.nlm.nih.gov/gap/phegeni

Genes (58):
- CXCL13 (C-X-C motif chemokine ligand 13)
- BCO1 (beta-carotene oxygenase 1)
- MIDEAS (mitotic deacetylase associated SANT domain protein)
- PIEZO2 (piezo type mechanosensitive ion channel component 2)
- FNBP1P1 (formin binding protein 1 pseudogene 1)
- ANKRD34C-AS1 (ANKRD34C antisense RNA 1)
- SCDP1 (stearoyl-CoA desaturase pseudogene 1)
- KIRREL3 (kirre like nephrin family adhesion molecule 3)
- IRS2 (insulin receptor substrate 2)
- LINC01255 (long independently transcribed non-coding RNA 1255)
- BOLA3 (bolA family member 3)
- FLRT2 (fibronectin leucine rich transmembrane protein 2)
- VCAN (versican)
- LINC01500 (long independently transcribed non-coding RNA 1500)
- RPS3AP9 (RPS3A pseudogene 9)
- SPACA7 (sperm acrosome associated 7)
- ADGRL2 (adhesion G protein-coupled receptor L2)
- CYLC2 (cylicin 2)
- ABHD17AP6 (ABHD17A pseudogene 6)
- FTLP9 (ferritin light chain pseudogene 9)
- GTSCR1 (Gilles de la Tourette syndrome chromosome region, candidate 1)
- CBLN2 (cerebellin 2 precursor)
- TARS1 (threonyl-tRNA synthetase 1)
- LOC101929528
- GALC (galactosylceramidase)
- SKA1 (spindle and kinetochore associated complex subunit 1)
- RNA5SP431 (RNA, 5S ribosomal pseudogene 431)
- RNA5SP326 (RNA, 5S ribosomal pseudogene 326)
- RPS8P8 (ribosomal protein S8 pseudogene 8)
- MRPS36P3 (mitochondrial ribosomal protein S36 pseudogene 3)
- TRERF1 (transcriptional regulating factor 1)
- RPL36AP5 (ribosomal protein L36a pseudogene 5)
- ZYG11AP1 (zyg-11 family member A, cell cycle regulator pseudogene 1)
- IGSF21 (immunoglobin superfamily member 21)
- FHIT (fragile histidine triad diadenosine triphosphatase)
- SSXP10 (SSX family pseudogene 10)
- MAF (MAF bZIP transcription factor)
- RNA5SP173 (RNA, 5S ribosomal pseudogene 173)
- SLC4A1APP2 (solute carrier family 4 member 1 adaptor protein pseudogene 2)
- PTPRT (protein tyrosine phosphatase receptor type T)
- PKD1L2 (polycystin 1 like 2 (gene/pseudogene))
- OR4A40P (olfactory receptor family 4 subfamily A member 40 pseudogene)
- TARS2P1 (TARS2 pseudogene 1)
- DNAJA1P1 (DnaJ heat shock protein family (Hsp40) member A1 pseudogene 1)
- OR4A43P (olfactory receptor family 4 subfamily A member 43 pseudogene)
- LINC00613 (long independently transcribed non-coding RNA 613)
- TUBGCP3 (tubulin gamma complex component 3)
- MCM9 (minichromosome maintenance 9 homologous recombination repair factor)
- LINC00290 (long independently transcribed non-coding RNA 290)
- HMGN2P39 (high mobility group nucleosomal binding domain 2 pseudogene 39)
- CXXC1 (CXXC finger protein 1)
- TET3 (tet methylcytosine dioxygenase 3)
- C12orf42 (chromosome 12 open reading frame 42)
- CDK5P1 (cyclin dependent kinase 5 pseudogene 1)
- ACTL8 (actin like 8)
- RN7SKP10 (RN7SK pseudogene 10)
- MAPKAPK5P1 (MAPKAPK5 pseudogene 1)
- COQ10BP2 (coenzyme Q10B pseudogene 2)
